# Adaptor protein complex, sigma subunit

Organism: Homo sapiens
Source: Harmonizome dataset InterPro Predicted Protein Domain Annotations
Set type: protein domain
Association: protein-protein domain associations by sequence similarity to domain signatures
Measurement: association by computational motif search

Genes (7):
- AP1S1 (adaptor related protein complex 1 subunit sigma 1)
- AP1S2 (adaptor related protein complex 1 subunit sigma 2)
- AP1S3 (adaptor related protein complex 1 subunit sigma 3)
- AP2S1 (adaptor related protein complex 2 subunit sigma 1)
- AP3S1 (adaptor related protein complex 3 subunit sigma 1)
- AP3S2 (adaptor related protein complex 3 subunit sigma 2)
- AP4S1 (adaptor related protein complex 4 subunit sigma 1)

Link: https://www.ebi.ac.uk/interpro/entry/IPR016635
